Organism: Macaca mulatta
Source: Gene Ontology annotations
Aspect: biological process
Evidence codes: IEA electronic annotation

Genes annotated directly (1):
- CNTN2 (contactin 2): involved in, IEA

Further genes annotated to more specific terms (5):
- NLGN3 (neuroligin 3)
- NLGN1 (neuroligin 1)
- LRP4 (LDL receptor related protein 4)
- NLGN4X (neuroligin 4 X-linked)
- NLGN2 (neuroligin 2)

GO term: presynaptic membrane organization
A process which results in the assembly, arrangement of constituent parts, or disassembly of a presynaptic membrane, including any proteins associated with the membrane, but excluding other cellular components. A presynaptic membrane is a specialized area of membrane of the axon terminal that faces the plasma membrane of the neuron or muscle fiber with which the axon terminal establishes a synaptic junction.
Identifier: GO:0097090
Synonyms: pre-synaptic membrane organization; presynaptic membrane organisation
Parent terms: is a membrane organization; part of synapse organization
Child terms with annotated genes: presynaptic membrane assembly (5)
